active
Homo sapiens, Harmonizome dataset GeneRIF Biological Term Annotations

Set type: biological term
Association: gene-biological term associations from literature-supported statements describing functions of genes
Measurement: association by literature curation

Genes (1777):
A2M, ABAT, ABCA1, ABCB1, ABCB11, ABCC1, ABCC2, ABCC3, ABCG1, ABCG2, ABCG5, ABCG8, ABL1, ABO, ACACA, ACACB, ACADL, ACAP1, ACAT1, ACE, ACE2, ACHE, ACKR2, ACLY, ACO1,
ACP1, ACP3, ACTA1, ACTB, ACTN3, ACVR1, ACVRL1, ACY1, ADA, ADA2, ADAM10, ADAM12, ADAM15, ADAM17, ADAM33, ADAM9, ADAMDEC1, ADAMTS1, ADAMTS13, ADAMTS16, ADAMTS4, ADAMTS5, ADAR, ADARB1, ADCY5,
ADCY8, ADCYAP1R1, ADH1B, ADIPOQ, ADM, ADORA1, ADORA2A, ADRA1A, ADRB1, ADRB2, ADSL, AFP, AGER, AGO1, AGPAT2, AGT, AGTR1, AGXT, AHCY, AHR, AHRR, AHSP, AICDA, AIF1, AIFM1,
AIMP1, AK1, AKAP8, AKR1B1, AKR1B10, AKR1C4, AKR1D1, AKT1, AKT3, ALB, ALDH2, ALDH3A1, ALDOA, ALK, ALKBH2, ALKBH3, ALKBH4, ALKBH5, ALKBH7, ALOX12, ALOX12B, ALOX5, ALPP, AMER1, ANAPC10,
ANG, ANGPT1, ANGPT2, ANKRD27, ANXA1, ANXA2, AOX1, APBA3, APC, APEX1, APH1A, APH1B, APLP1, APOA1, APOA4, APOA5, APOB, APOBEC3B, APOBEC3C, APOBEC3F, APOBEC3G, APOBEC3H, APOC3, APOE, APP,
APTX, AQP9, AR, ARF1, ARF4, ARF6, ARFGAP1, ARG1, ARHGAP21, ARHGAP8, ARHGDIA, ARL13B, ARL2BP, ARNT, ARRB1, ARRB2, ARTN, ASF1A, ASH1L, ASH2L, ASL, ASPA, ATAT1, ATF2, ATF3,
ATF4, ATF6, ATG16L1, ATG4B, ATM, ATP1A3, ATP2A2, ATP2C1, ATP5MK, ATP6AP2, ATR, ATXN1, ATXN3, AURKA, AURKB, AURKC, AVPR1A, AXL, AZGP1, B2M, B3GALT5, B4GALT7, BACE1, BAD, BANP,
BAX, BCHE, BCKDHB, BCL2, BCL2A1, BCL2L1, BCO1, BCR, BCYRN1, BDNF, BEST1, BID, BIRC3, BIRC5, BLK, BLM, BLNK, BLZF1, BMP15, BMP2, BMP4, BMX, BPI, BRAF, BRCA1,
BRD4, BSCL2, BSG, BSN, BST2, BTRC, C1GALT1C1, C1QA, C1R, C1RL, C3, C3AR1, C4B, C5AR2, CA1, CA12, CA2, CA3, CA4, CA7, CA9, CAB39, CABYR, CACNA1A, CADM1,
CALM1, CAMK2A, CAMK2G, CAMP, CANT1, CAPN1, CAPN2, CAPN3, CAPN7, CAPN8, CARD11, CARTPT, CASP1, CASP10, CASP12, CASP14, CASP3, CASP4, CASP6, CASP7, CASP8, CASP8AP2, CASP9, CASR, CAST,
CAT, CAV1, CBL, CBS, CCKBR, CCL11, CCL14, CCL17, CCL19, CCL2, CCL24, CCL25, CCL26, CCL3L1, CCL5, CCL7, CCN2, CCNA1, CCNA2, CCNB1, CCND1, CCND2, CCNT1, CCR2, CCR3,
CCR4, CCR5, CCR9, CCT7, CD14, CD163, CD177, CD226, CD24, CD247, CD248, CD27, CD274, CD28, CD300LF, CD36, CD37, CD38, CD4, CD40, CD40LG, CD44, CD47, CD5, CD55,
CD5L, CD68, CD69, CD86, CD8A, CDA, CDAN1, CDC23, CDC25C, CDC27, CDC34, CDC42, CDC6, CDH1, CDH2, CDH5, CDK1, CDK2, CDK4, CDK6, CDK9, CDKN1A, CDKN1C, CDKN2A, CDT1,
CDX1, CEACAM6, CEBPE, CEL, CENPA, CEP41, CERK, CES1, CETN2, CETP, CFB, CFD, CFH, CFL1, CFL2, CFLAR, CFTR, CGA, CHAT, CHEK1, CHGA, CHIA, CHIT1, CHP1, CHRM2,
CHRNA7, CHUK, CIITA, CIP2A, CISD1, CISH, CIT, CITED1, CKMT1A, CLCN2, CLCN5, CLDN1, CLDN2, CLDN4, CLDN7, CLEC7A, CLU, CMA1, CMIP, CMKLR1, CNKSR1, CNR1, CNR2, COL11A1, COL18A1,
COL1A1, COL2A1, COL3A1, COL5A1, COMT, COP1, COPG2, COPS2, COPS5, COPS6, COX4I2, CP, CPA2, CPA4, CPB2, CPOX, CPT1A, CPT2, CRABP1, CRAT, CREB1, CREBBP, CRH, CROT, CRP,
CRYAB, CSF1, CSF1R, CSK, CSNK1E, CSNK2A1, CSNK2B, CTCF, CTLA4, CTNNB1, CTNNBIP1, CTNND1, CTRC, CTSB, CTSD, CTSG, CTSH, CTSK, CTSL, CTSS, CTSV, CTTN, CUX1, CX3CL1, CX3CR1,
CXCL10, CXCL11, CXCL12, CXCL13, CXCL16, CXCL8, CXCL9, CXCR1, CXCR2, CXCR3, CXCR4, CXCR5, CYB5A, CYP11A1, CYP17A1, CYP19A1, CYP1A1, CYP1A2, CYP1B1, CYP24A1, CYP26A1, CYP27A1, CYP27B1, CYP2A13, CYP2A6,
CYP2B6, CYP2C19, CYP2C9, CYP2D6, CYP2E1, CYP2J2, CYP2R1, CYP2W1, CYP3A4, CYP46A1, CYP7A1, CYP7B1, CYTH1, CYTH2, DAAM1, DAO, DAPK1, DCC, DCP2, DCPS, DCT, DDC, DDIT3, DDR1, DDT,
DDX1, DDX3X, DDX6, DEFA1, DEFB1, DEFB4A, DERL1, DFFB, DGKA, DGKZ, DHFR, DHPS, DHRS2, DIAPH1, DIAPH3, DICER1, DIO1, DIO2, DIO3, DIS3, DIS3L, DIXDC1, DKC1, DKK1, DLD,
DLK1, DMBT1, DMD, DMPK, DNAJC27, DNASE1, DNASE1L3, DOCK1, DPP4, DPYD, DSE, DSG3, DUOX2, DUOXA2, DUSP10, DUSP22, DUSP23, DUSP5, DUSP6, DUSP7, E2F1, E2F4, EBI3, ECE1, ECT2,
EDAR, EDN1, EED, EFNB1, EGFL7, EGFR, EGLN1, EGR1, EIF2AK2, EIF4E, EIF4EBP1, ELANE, ELN, ELOB, EMD, EME2, EML4, ENG, ENO1, ENPP2, ENPP7, ENTPD1, ENTPD5, EP300, EPAS1,
EPB42, EPCAM, EPM2A, EPO, EPOR, EPS8, ERBB2, ERBB3, ERBB4, ERC1, ERC2, ERCC1, ERCC2, ERCC3, ERCC4, ERCC5, ERCC6, ERCC6L, ERG, ERGIC3, ERO1A, ERO1B, ESPL1, ESR1, ESR2,
ESRRA, ESRRG, ETFA, ETS1, ETV6, EXOC1, EXOC4, EZH2, F10, F11, F11R, F13A1, F2, F2R, F2RL1, F2RL2, F3, F5, F7, F9, FADD, FANCL, FAP, FARSB, FAS,
FASLG, FASN, FCGR1A, FCGR3A, FDFT1, FECH, FEN1, FES, FGF19, FGF2, FGF23, FGF7, FGF9, FGFR1, FGFR3, FH, FHIT, FKBP1A, FKBP8, FLII, FLNA, FLNC, FLT1, FLT3, FLT3LG,
FLT4, FMR1, FNBP1L, FNTA, FNTB, FOSB, FOXL2, FOXM1, FOXO1, FOXO3, FOXP3, FPR1, FPR2, FPR3, FRA2H, FSCN1, FSHR, FTO, FURIN, FYN, FZR1, G6PC1, G6PD, GABBR2, GAD1,
GAD2, GALE, GALK1, GALK2, GALT, GAPDH, GART, GAS6, GATA1, GATA3, GATA4, GATA6, GBA1, GBP1, GC, GCG, GCHFR, GDF15, GDF2, GDF5, GDF9, GDNF, GEMIN7, GGCT, GGCX,
GGH, GGPS1, GH1, GHR, GHRL, GHSR, GIP, GJB3, GJB6, GLA, GLI1, GLRX2, GLS2, GLTP, GLTPP1, GMNN, GNA12, GNAI1, GNAQ, GNAS, GNB3, GNE, GNLY, GNPTAB, GNRHR,
GOPC, GPI, GPN1, GPR119, GPR18, GPR35, GPR39, GPX1, GPX4, GRIK2, GRIN1, GRIN2B, GRK2, GRK6, GRM1, GSK3A, GSK3B, GSR, GSTA1, GSTA3, GSTA5, GSTM1, GSTM2, GSTO1, GSTO2,
GSTP1, GSTT1, GTF2H4, GYG1, GYG2, GZMA, GZMB, GZMK, H1-4, H2AX, H2AZ1, H2BC21, H3-4, H4C16, HABP2, HACE1, HAGH, HAMP, HAND1, HAO1, HAS3, HAVCR1, HAVCR2, HBA1, HBA2,
HBB, HBE1, HBG1, HBG2, HCFC1, HCK, HDAC3, HDDC3, HEPH, HERC5, HEXA, HEXIM1, HFE, HGF, HGFAC, HIF1A, HIF1AN, HLA-DRB1, HLA-G, HM13, HMGA2, HMGB1, HMGCR, HMOX1, HMOX2,
HNF4A, HNMT, HNRNPU, HOXA1, HOXC9, HPBP, HPD, HPRT1, HPSE, HRAS, HRH2, HRH4, HSD11B1, HSD11B2, HSD17B10, HSF1, HSP90AA1, HSPA1A, HSPA5, HSPA8, HSPB1, HSPD1, HTR2A, HTR2C, HTRA1,
HTRA2, HYAL1, HYAL2, HYAL3, IAPP, ICAM1, ICOS, IDH1, IDH3A, IDH3B, IDH3G, IDO1, IFNA1, IFNB1, IFNG, IGF1, IGF1R, IGF2, IGF2R, IGFBP1, IGFBP2, IGFBP3, IGK, IGL, IHH,
IKBKB, IKZF1, IKZF2, IL10, IL10RA, IL12A, IL12B, IL13, IL15, IL15RA, IL17A, IL17F, IL18, IL18BP, IL18R1, IL19, IL1A, IL1B, IL1RN, IL2, IL21, IL22, IL23A, IL23R, IL24,
IL26, IL27, IL2RA, IL3, IL32, IL33, IL33R, IL37, IL4, IL6, IL6R, IL6ST, IL7, ILK, ING1, INHBA, INHBB, INHBC, INHBE, INS, INSIG1, INSL3, INTS11, INTS9, IQGAP1,
IRAK1, IRAK4, IRF3, IRF4, IRF5, IRF7, IRF8, IRGM, IST1, ITGA2B, ITGA4, ITGA5, ITGAL, ITGAM, ITGAV, ITGB1, ITGB2, ITGB3, ITGB5, ITGB7, ITGB8, ITK, ITLN1, ITPR1, IYD,
JAK1, JAK2, JAK3, JUN, KAT2A, KAT2B, KAT7, KAT8, KCNA5, KCNH2, KCNJ2, KCNN4, KCNQ1, KDM1A, KDM3A, KDM4A, KDR, KDSR, KEL, KHK, KIF11, KIF1A, KIR3DL1, KISS1, KIT,
KL, KLF1, KLF8, KLK1, KLK14, KLK3, KLK7, KLK8, KLKB1, KLRC1, KLRD1, KLRG1, KMO, KMT2A, KNG1, KNL1, KRAS, KRT18, KRT8, KSR1, L1CAM, LACRT, LAG3, LALBA, LAMA3,
LAMB3, LAMC2, LANCL1, LAPTM4B, LARP4, LARP6, LARP7, LARS1, LAT, LCK, LCN2, LCP2, LDHA, LDHB, LDLR, LEP, LEPQTL1, LGALS1, LGALS3, LGR5, LHCGR, LIG3, LIPC, LIPE, LIPG,
LMAN1L, LMTK2, LOC642355, LOXL4, LPA, LRAT, LRP1, LRP5, LRP6, LRRK1, LRRK2, LSS, LTC4S, LUM, LY96, LYN, LYVE1, LYZ, MAD1L1, MALAT1, MALT1, MAOA, MAOB, MAP2K1, MAP2K4,
MAP2K6, MAP2K7, MAP3K1, MAP3K10, MAP3K11, MAP3K5, MAP3K7, MAPK1, MAPK13, MAPK14, MAPK3, MAPK7, MAPK8, MAPK8IP3, MAPK9, MAPKAPK2, MAPRE1, MAPT, MBD2, MBD3, MBD4, MBL2, MC1R, MC4R, MCL1,
MCM7, MCOLN2, MDM2, ME2, MECP2, MEF2C, MEP1A, MERTK, MEST, MET, MGAT1, MGAT4A, MGAT4B, MGAT5, MGAT5B, MGLL, MGMT, MICA, MICAL1, MICAL2, MICB, MID1, MIF, MIR106B, MIR124-1,
MIR126, MIR146A, MIR155, MIR219A2, MIR223, MIR34B, MIR516A1, MIR516A2, MIR525, MIR629, MIR93, MIRLET7A1, MITF, MKI67, MMAB, MME, MMP1, MMP10, MMP11, MMP12, MMP13, MMP14, MMP17, MMP2, MMP3,
MMP8, MMP9, MNX1, MOCS3, MPG, MPO, MPPED2, MSMB, MST1R, MSTN, MT1E, MT1G, MT1H, MT1X, MT3, MTARC1, MTARC2, MTERF1, MTM1, MTNR1A, MTNR1B, MTOR, MTRR, MUC1, MUC16,
MUC2, MVK, MYB, MYBL2, MYC, MYD88, MYG1, MYO1A, MYO6, MYOD1, N4BP2, NAAA, NAGA, NAMPT, NAT1, NAT2, NBN, NCF1C, NCK1, NCOA6, NCOR1, NCOR2, NCSTN, NDN, NDRG2,
NDUFS7, NECTIN4, NEDD4L, NEDD8, NES, NEU1, NEWENTRY, NFATC1, NFATC2, NFATC4, NFE2L1, NFE2L2, NFIA, NFIC, NFKB1, NFKB2, NGF, NIN, NKX3-1, NLK, NLRP3, NOD1, NODAL, NOS2, NOS3,
NOTCH1, NOTCH2, NOTCH4, NOX4, NOX5, NPHS1, NPM1, NPPB, NPSR1, NPY2R, NQO1, NQO2, NR0B2, NR1I2, NR3C1, NR3C2, NR4A2, NR5A1, NR5A2, NRAS, NRP1, NRP2, NTF3, NTN1, NTRK2,
NUCLEOLIN, NUDT18, NUP153, NUP85, OCLN, OCRL, OGG1, OGT, OLFM4, OPRM1, OTUB1, OVGP1, P2RX7, P2RY1, P2RY12, PABPN1, PADI4, PAEP, PAH, PAK1, PAK2, PAK3, PAK4, PAK5, PALB2,
PARD3, PARK7, PARN, PARP1, PARP2, PAX3, PAX6, PAX7, PCBP2, PCK1, PCSK9, PDCD1, PDCD1LG2, PDE12, PDE2A, PDE4B, PDE6G, PDE8A, PDGFB, PDGFD, PDGFRA, PDHA1, PDK2, PDK4, PDPN,
PDXK, PECAM1, PENK, PERP, PEX5, PF4, PFKFB3, PGGT1B, PGR, PHF20, PHGDH, PHPT1, PHYH, PI3, PI4K2A, PIBF1, PIK3CA, PIK3R1, PIK3R2, PIN1, PIP4K2B, PIWIL2, PKM, PLA2G2A, PLA2G4A,
PLA2G6, PLA2G7, PLA2R1, PLAAT1, PLAT, PLAU, PLAUR, PLCB2, PLCG1, PLD2, PLG, PLK4, PLOD3, PLTP, PLXNB1, PML, PNMT, PNPLA2, POLB, POLD1, POLG, POLH, POLI, POLK, POLL,
POLN, POLQ, POLR2A, POMC, POMGNT1, POMT1, POMT2, PON1, POR, POSTN, POU5F1, PPARA, PPARG, PPARGC1A, PPBP, PPFIA1, PPIA, PPID, PPIL1, PPM1D, PPP1CA, PPP1R1C, PPP2CA, PPP3CB, PPP4C,
PPP5C, PRDX1, PRDX2, PRDX3, PRDX5, PRF1, PRKAA1, PRKAG1, PRKCA, PRKCB, PRKCD, PRKCG, PRKCI, PRKCQ, PRKG2, PRL, PRLR, PRMT8, PRNP, PROC, PROM1, PROS1, PROZ, PRSS8, PRTN3,
PRUNE1, PSEN1, PSEN2, PSENEN, PSIP1, PSMB9, PSPH, PTEN, PTGDS, PTGER4, PTGES, PTGES2, PTGIS, PTGS1, PTGS2, PTH, PTH1R, PTK2, PTK6, PTN, PTP4A1, PTPA, PTPN1, PTPN11, PTPN22,
PTPN4, PTPN6, PTPN7, PTPRG, PTPRK, PTPRM, PTPRN2, PTTG1, PUM2, PUS1, PUS10, QDPR, QPCT, RAB27A, RAB28, RAB2A, RAB35, RAB38, RAB3A, RAB4A, RAB6A, RAB6B, RAB9A, RAC1, RACK1,
RAD51, RAD52, RAF1, RAG1, RAG2, RALB, RAN, RANBP9, RAP1A, RAPGEF4, RARA, RARRES2, RASD1, RASSF1, RASSF2, RASSF5, RB1, RBBP5, RBP4, RELA, RELB, REN, RET, RETN, REXO2,
RGS2, RGS5, RHCG, RHEB, RHO, RHOA, RHOD, RIC3, RIMS1, RLN2, RN7SK, RNASE3, RNF128, RNF4, RNGTT, ROCK1, ROCK2, ROR2, RORC, RPA1, RPS19, RPS19BP1, RPS6KA1, RPS6KB1, RPS6KB2,
RRAS, RRM2, RSPO1, RUNX1, RUNX2, RUNX3, RUVBL2, RXFP1, S100A1, S100A8, S100A9, S100B, S100P, S1PR1, SAG, SAMHD1, SAR1A, SAT1, SBK2, SCD, SCNN1B, SCPEP1, SDC1, SDCBP, SEC31A,
SELE, SELP, SEN6A, SEPTIN5, SERPINA1, SERPINB1, SERPINB2, SERPINB5, SERPINB9, SERPINC1, SERPINE1, SERPINF1, SERPINF2, SERPINH1, SET, SETD1A, SETD2, SETD7, SFTPB, SFTPD, SGK1, SH2D1A, SH3BP1, SHARPIN, SHBG,
SHC1, SHH, SIK1, SIN3A, SIRPA, SIRT1, SIRT3, SLC11A1, SLC12A2, SLC12A5, SLC15A1, SLC16A1, SLC16A10, SLC16A2, SLC22A4, SLC23A1, SLC23A2, SLC29A1, SLC29A2, SLC2A1, SLC2A3, SLC31A1, SLC46A1, SLC5A6, SLC6A2,
SLC6A3, SLC6A4, SLC7A1, SLC7A5, SLC8B1, SLC9A1, SLCO1B1, SLCO1C1, SMAD2, SMAD3, SMAD4, SMAD5, SMG6, SMO, SMOX, SNAI1P1, SNAP25, SNCA, SNRPE, SNW1, SNX9, SOAT1, SOAT2, SOCS1, SOCS2,
SOCS3, SOD1, SOD2, SOD3, SOX10, SPARC, SPAST, SPDEF, SPHK1, SPIN1, SPINK5, SPINT1, SPINT2, SPP1, SPPL3, SRC, SREBF1, SREBF2, SRF, SRPK1, SRR, SRSF2, SRSF3, SRXN1, SST,
ST14, ST6GAL1, STAB2, STAT1, STAT2, STAT3, STAT4, STAT5A, STAT5B, STAT6, STK11, STK3, STK4, STRADA, SULF1, SULT1A1, SULT1A3, SULT1E1, SUOX, SURF1, SUZ12, SYK, SYNE2, SYT6, TAB1,
TACR1, TAF1D, TAF3, TAFAZZIN, TALDO1, TAP2, TBL1X, TBX21, TCEAL1, TCF7L2, TDG, TDO2, TDP1, TDP2, TEK, TENT4A, TEP1, TERC, TERT, TET1, TET2, TF, TFEB, TFF1, TFPI,
TFRC, TGFA, TGFB1, TGFB2, TGFB3, TGFBR2, TGM1, TGM2, TGM3, TGM5, TH, THAP11, THAP9, THBD, THBS1, THEMIS, THPO, TIAM1, TICAM1, TIMD4, TIMP1, TIMP3, TJP1, TK1, TKFC,
TLE3, TLR1, TLR2, TLR3, TLR4, TLR8, TLR9, TMPRSS4, TMPRSS9, TNC, TNF, TNFAIP3, TNFRSF11A, TNFRSF11B, TNFRSF13C, TNFRSF14, TNFRSF1A, TNFRSF1B, TNFRSF25, TNFRSF4, TNFRSF6B, TNFSF10, TNFSF11, TNFSF12, TNFSF13,
TNFSF13B, TNFSF14, TNFSF15, TNIP1, TNNT2, TOLLIP, TOMM70, TOP1, TOP2A, TOR1A, TOX3, TP53, TP53BP1, TP63, TP73, TPMT, TPO, TPP1, TPSAB1, TPSB2, TPSD1, TRAF4, TRAF6, TRD, TREX1,
TRG, TRIM21, TRIM28, TRPC1, TRPC2, TRPC5, TRPM2, TRPM6, TRPM7, TRPV1, TRPV4, TRPV5, TRPV6, TSHR, TTK, TXN, TXNRD1, TYK2, TYMS, TYR, TYRO3, TYRP1, UBC, UBD, UBE2B,
UBE2D1, UBE2D2, UBE2D3, UBE3A, UBE3B, UBQLN1, UBQLN2, UBTF, UCHL1, UCHL3, UCHL5, UCK2, UCP1, UCP2, UCP3, UGDH, UGT1A1, ULBP2, ULBP3, UMOD, UNG, UPF3A, UPP1, UROS, USH1C,
USP14, USP22, USP6, USP9X, UTS2R, UTY, VASP, VAV2, VAV3, VCAM1, VDAC1, VDAC3, VDR, VEGFA, VIPR2, VKORC1, VKORC1L1, VRK1, VRK2, VTA1, VWF, WARS1, WASF1, WASF2, WDR82,
WNK1, WNT1, WNT3A, WNT4, WNT5A, WNT5B, WNT7B, WRAP53, WRN, XAF1, XDH, XIAP, XIST, XPA, XPO1, XYLT1, XYLT2, YAP1, YARS1, YPEL3, YY1, ZAP70, ZBTB16, ZBTB7A, ZHX2,
ZNF143, ZNF350
